Organism: Mus musculus
Source: Gene Ontology annotations
Aspect: biological process
Evidence codes: IDA direct assay; IEA electronic annotation; IGI genetic interaction; IMP mutant phenotype; ISO sequence orthology; ISS sequence or structural similarity; NAS non-traceable author statement

Genes annotated directly (50):
- Smarca4 (SWI/SNF related, matrix associated, actin dependent regulator of chromatin, subfamily a, member 4): involved in, NAS PMID:19279220; NAS PMID:30510198
- Sap30l (SAP30-like): involved in, NAS PMID:28554894
- Actb (actin, beta): involved in, NAS PMID:19279220; NAS PMID:30510198
- Brd9 (bromodomain containing 9): involved in, NAS PMID:30510198
- Rest (RE1-silencing transcription factor): involved in, ISS; IEA; ISO
- Sin3a (SIN3 transcription regulator family member A): involved in, NAS PMID:28554894
- Zfp322a (zinc finger protein 322A): involved in, IDA PMID:24550733
- Ogt (O-linked N-acetylglucosamine (GlcNAc) transferase (UDP-N-acetylglucosamine:polypeptide-N-acetylglucosaminyl transferase)): involved in, NAS PMID:28554894
- Yap1 (yes-associated protein 1): acts upstream of or within, IMP PMID:20516196
- Ing2 (inhibitor of growth family, member 2): involved in, NAS PMID:28554894
- Bcl7c (B cell CLL/lymphoma 7C): involved in, NAS PMID:19279220; NAS PMID:30510198
- Brms1 (breast cancer metastasis-suppressor 1): involved in, NAS PMID:28554894
- Kdm2b (lysine (K)-specific demethylase 2B): acts upstream of or within, IDA PMID:21540074
- Dpf2 (double PHD fingers 2): involved in, NAS PMID:19279220
- Actl6b (actin-like 6B): involved in, NAS PMID:30510198
- Bicra (BRD4 interacting chromatin remodeling complex associated protein): involved in, NAS PMID:30510198
- Smarce1 (SWI/SNF related BAF chromatin remodeling complex subunit E1): involved in, NAS PMID:19279220
- Tead3 (TEA domain family member 3): acts upstream of or within, IGI with Tead1 PMID:20516196; IGI with Tead4 PMID:20516196 | involved in, IEA
- Sinhcaf (SIN3-HDAC complex associated factor): involved in, NAS PMID:28554894
- Rbbp4 (retinoblastoma binding protein 4, chromatin remodeling factor): involved in, NAS PMID:28554894
- Smarcd1 (SWI/SNF related BAF chromatin remodeling complex subunit D1): involved in, NAS PMID:19279220; NAS PMID:30510198
- Sap130 (Sin3A associated protein 130): involved in, NAS PMID:28554894
- Bcl7b (B cell CLL/lymphoma 7B): involved in, NAS PMID:19279220; NAS PMID:30510198
- Rbbp7 (retinoblastoma binding protein 7, chromatin remodeling factor): involved in, NAS PMID:28554894
- Prdm14 (PR domain containing 14): involved in, IMP PMID:26523391; IMP PMID:27281218
- Bcl7a (B cell CLL/lymphoma 7A): involved in, NAS PMID:19279220; NAS PMID:30510198
- Ing1 (inhibitor of growth family, member 1): involved in, NAS PMID:28554894
- Tead4 (TEA domain family member 4): acts upstream of or within, IGI with Tead1 PMID:20516196; IGI with Tead3 PMID:20516196 | involved in, IEA
- Sap30 (Sin3A associated protein 30): involved in, NAS PMID:28554894
- Smarcb1 (SWI/SNF related BAF chromatin remodeling complex subunit B1): involved in, NAS PMID:19279220
- Hdac2 (histone deacetylase 2): involved in, NAS PMID:28554894
- Sirt6 (sirtuin 6): involved in, IEA; ISO
- Smarcc1 (SWI/SNF related BAF chromatin remodeling complex subunit C1): involved in, NAS PMID:19279220; NAS PMID:30510198
- Arid4b (AT-rich interaction domain 4B): involved in, NAS PMID:28554894
- Ss18 (SS18, subunit of BAF chromatin remodeling complex): involved in, NAS PMID:30510198
- Actl6a (actin-like 6A): involved in, NAS PMID:19279220; NAS PMID:30510198
- Esrrb (estrogen related receptor, beta): involved in, IMP PMID:23019124; IDA PMID:23040477; IDA PMID:23040478; IMP PMID:26206133
- Suds3 (suppressor of defective silencing 3 homolog (S. cerevisiae)): involved in, NAS PMID:28554894
- Tet1 (tet methylcytosine dioxygenase 1): involved in, NAS PMID:28554894
- Bclaf3 (Bclaf1 and Thrap3 family member 3): involved in, IMP (occurs in embryonic stem cell) PMID:29241531; IMP (occurs in embryonic stem cell) PMID:37751355
- Brms1l (breast cancer metastasis-suppressor 1-like): involved in, NAS PMID:28554894
- Ncoa3 (nuclear receptor coactivator 3): involved in, IMP PMID:23019124
- Dsg2 (desmoglein 2): involved in, IMP PMID:12494996
- Arid4a (AT-rich interaction domain 4A): involved in, NAS PMID:28554894
- Phf10 (PHD finger protein 10): involved in, NAS PMID:19279220
- Smarca2 (SWI/SNF related BAF chromatin remodeling complex subunit ATPase 2): involved in, NAS PMID:30510198
- Arid1a (AT-rich interaction domain 1A): involved in, NAS PMID:19279220
- Hdac1 (histone deacetylase 1): involved in, NAS PMID:28554894
- Bicral (BRD4 interacting chromatin remodeling complex associated protein like): involved in, NAS PMID:30510198
- Tead1 (TEA domain family member 1): acts upstream of or within, IGI with Tead4 PMID:20516196; IGI with Tead3 PMID:20516196 | involved in, IEA

Complexes and other annotated entities (10):
- GBAF (SWI/SNF) ATP-dependent chromatin remodeling complex, ACTL6A-BICRA-SMARCA2 variant: involved in, NAS PMID:30510198
- GBAF (SWI/SNF) ATP-dependent chromatin remodeling complex, ACTL6A-BICRAL-SMARCA2 variant: involved in, NAS PMID:30510198
- GBAF (SWI/SNF) ATP-dependent chromatin remodeling complex, ACTL6A-BICRAL-SMARCA4 variant: involved in, NAS PMID:30510198
- Embryonic stem cell-specific SWI/SNF ATP-dependent chromatin remodeling complex: involved in, NAS PMID:19279220
- GBAF (SWI/SNF) ATP-dependent chromatin remodeling complex, ACTL6B-BICRAL-SMARCA2 variant: involved in, NAS PMID:30510198
- GBAF (SWI/SNF) ATP-dependent chromatin remodeling complex, ACTL6A-BICRA-SMARCA4 variant: involved in, NAS PMID:30510198
- GBAF (SWI/SNF) ATP-dependent chromatin remodeling complex, ACTL6B-BICRAL-SMARCA4 variant: involved in, NAS PMID:30510198
- SIN3A histone deacetylase complex, ES cell-specific variant: involved in, NAS PMID:28554894
- GBAF (SWI/SNF) ATP-dependent chromatin remodeling complex, ACTL6B-BICRA-SMARCA2 variant: involved in, NAS PMID:30510198
- GBAF (SWI/SNF) ATP-dependent chromatin remodeling complex, ACTL6B-BICRA-SMARCA4 variant: involved in, NAS PMID:30510198

Further genes annotated to more specific terms (2):
- Lbh (limb-bud and heart)
- Trp63 (transformation related protein 63)

GO term: positive regulation of stem cell population maintenance
Any process that activates or increases the frequency, rate or extent of stem cell population maintenance.
Identifier: GO:1902459
Synonyms: up regulation of stem cell maintenance; up-regulation of stem cell maintenance; upregulation of stem cell maintenance
Parent terms: is a positive regulation of developmental process; is a positive regulation of multicellular organismal process; is a regulation of stem cell population maintenance
Regulates: positively regulates stem cell population maintenance
Child terms with annotated genes: positive regulation of somatic stem cell population maintenance (2)
